Organism: Mus musculus
Source: TargetScan Mouse
Method: predicted from conserved seed matches in 3' UTRs; 8mer sites are usually the strongest, then 7mer-m8 and 7mer-A1

Predicted targets whose best site is 7mer-1a (12):
- Pcsk5 (proprotein convertase subtilisin/kexin type 5)
- Zdhhc20 (zinc finger, DHHC domain containing 20)
- Grin2b (glutamate receptor, ionotropic, NMDA2B (epsilon 2))
- 4921524J17Rik (RIKEN cDNA 4921524J17 gene)
- Spred3 (sprouty-related EVH1 domain containing 3)
- Sp4 (trans-acting transcription factor 4)
- Sgk3 (serum/glucocorticoid regulated kinase 3)
- Scaf8 (SR-related CTD-associated factor 8)
- Cdk13 (cyclin dependent kinase 13)
- Slc5a9 (solute carrier family 5 (sodium/glucose cotransporter), member 9)
- Apba1 (amyloid beta precursor protein binding family A member 1)
- Tnik (TRAF2 and NCK interacting kinase)

Predicted targets whose best site is 7mer-m8 (79):
3830408C21Rik, Abcc3, Abi1, Adipor1, Adnp, Ap5m1, Arf3, Arhgap19, Asxl2, Aven, Bmpr1a, Cdh8, Cic, Cnot4, Col8a1, Cops2, Ctdspl2, Cttnbp2nl, Dmrt1, Dyrk1a, Eif4g3, Exoc6b, Fbxl16, Fip1l1, Fnip1,
Foxp2, Fstl4, Fxr1, Gabpb2, Gclm, Gm4861, Gprin3, Grem1, Grm7, Harbi1, Hectd4, Itga6, Kat7, Kcnh7, Klhl20, Maf, Mtus1, Osbpl8, Pex5l, Phc3, Phf20, Pknox2, Plagl2, Plcb4, Pou3f4,
Ppp1cc, Rab2a, Rab2b, Rab5b, Rnf11, Rps6ka3, Rps6ka5, Rps6kc1, Rybp, Sall1, Satb1, Sbf2, Sbk1, Senp8, Snf8, Sos2, Srpk1, Tada1, Taok1, Tcf12, Tmem108, Ube2a, Ube2d3, Ube2h, Ust,
Vps35, Wnt11, Wnt5a, Zmat3

Predicted targets whose best site is 8mer (54):
- Hnrnpr (heterogeneous nuclear ribonucleoprotein R)
- 3110021N24Rik
- Tmem65 (transmembrane protein 65)
- Mdm4 (MDM4 regulator of p53)
- Dock1 (dedicator of cytokinesis 1)
- Stxbp5l (syntaxin binding protein 5-like)
- Igf2bp3 (insulin-like growth factor 2 mRNA binding protein 3)
- Scin (scinderin)
- Foxn3 (forkhead box N3)
- Ifnar1 (interferon (alpha and beta) receptor 1)
- Aqp9 (aquaporin 9)
- Cul1 (cullin 1)
- Pcna-ps2 (proliferating cell nuclear antigen pseudogene 2)
- Setd7 (SET domain containing (lysine methyltransferase) 7)
- Clock (clock circadian regulator)
- Prkaa2 (protein kinase, AMP-activated, alpha 2 catalytic subunit)
- Ston2 (stonin 2)
- Chm (CHM Rab escort protein)
- Vps4b (vacuolar protein sorting 4B)
- Cdin1 (CDAN1 interacting nuclease 1)
- Sec22b (SEC22 homolog B, vesicle trafficking protein)
- Hoxa11 (homeobox A11)
- Hdhd2 (haloacid dehalogenase-like hydrolase domain containing 2)
- Etfrf1 (electron transfer flavoprotein regulatory factor 1)
- Slc4a3 (solute carrier family 4 (anion exchanger), member 3)
- Map4 (microtubule-associated protein 4)
- Ube2d2a (ubiquitin-conjugating enzyme E2D 2A)
- Cdh20 (cadherin 20)
- Zwint (ZW10 interactor)
- Sim1 (single-minded family bHLH transcription factor 1)
- Pcna (proliferating cell nuclear antigen)
- Zeb2 (zinc finger E-box binding homeobox 2)
- Rhot1 (ras homolog family member T1)
- Zfp462 (zinc finger protein 462)
- Ubtd2 (ubiquitin domain containing 2)
- Chst9 (carbohydrate sulfotransferase 9)
- Cadm2 (cell adhesion molecule 2)
- Acp2 (acid phosphatase 2, lysosomal)
- Kcna2 (potassium voltage-gated channel, shaker-related subfamily, member 2)
- Asap2 (ArfGAP with SH3 domain, ankyrin repeat and PH domain 2)
- Lin9 (lin-9 DREAM MuvB core complex component)
- Kctd12 (potassium channel tetramerisation domain containing 12)
- Saxo2 (stabilizer of axonemal microtubules 2)
- Fmo5 (flavin containing monooxygenase 5)
- Cdca4 (cell division cycle associated 4)
- Capn6 (calpain 6)
- Eri1 (exoribonuclease 1)
- Pdcl2 (phosducin-like 2)
- Tet3 (tet methylcytosine dioxygenase 3)
- Gpatch8 (G patch domain containing 8)
- E2f5 (E2F transcription factor 5)
- Cul2 (cullin 2)
- Cog6 (component of oligomeric golgi complex 6)
- Mindy2 (MINDY lysine 48 deubiquitinase 2)

microRNA family: miR-154-5p
